Organism: Bos taurus
Source: Gene Ontology annotations
Aspect: molecular function
Evidence codes: IBA biological aspect of ancestor

Genes annotated directly (1):
- GNAI1 (G protein subunit alpha i1): enables, IBA

GO term: G protein-coupled serotonin receptor binding
Binding to a metabotropic serotonin receptor.
Identifier: GO:0031821
Synonyms: G-protein coupled serotonin receptor binding; metabotropic 5-hydroxytryptamine receptor binding; metabotropic serotonin receptor binding
Parent terms: is a G protein-coupled receptor binding
